# GOCC_CHLORIDE_CHANNEL_COMPLEX

Organism: Homo sapiens
Source: MSigDB 2026.2.Hs, GO cellular component

chloride channel complex

Members (11):
- GABRB3 (gamma-aminobutyric acid type A receptor subunit beta3)
- GLRA3 (glycine receptor alpha 3)
- ANO6 (anoctamin 6)
- GABRA4 (gamma-aminobutyric acid type A receptor subunit alpha4)
- BEST2 (bestrophin 2)
- OSTM1 (osteoclastogenesis associated transmembrane protein 1)
- GLRB (glycine receptor beta)
- BEST1 (bestrophin 1)
- GABRG2 (gamma-aminobutyric acid type A receptor subunit gamma2)
- CLCN7 (Cl-/H+ antiporter 7)
- GLRA1 (glycine receptor alpha 1)

Exact source: GO:0034707
